# Exemestane

Organism: Homo sapiens
Source: Enrichr library MAGMA Drugs and Diseases
Set type: genes mapped to variants associated with a trait
Resource: https://github.com/nybell/drugsets/tree/main/DATA/GENESETS

Genes (14):
- AKR1C3 (aldo-keto reductase family 1 member C3)
- AKR1C4 (aldo-keto reductase family 1 member C4)
- AR (androgen receptor)
- BGLAP (bone gamma-carboxyglutamate protein)
- CYP19A1 (cytochrome P450 family 19 subfamily A member 1)
- CYP1B1 (cytochrome P450 family 1 subfamily B member 1)
- ERBB2 (erb-b2 receptor tyrosine kinase 2)
- ESR1 (estrogen receptor 1)
- ESR2 (estrogen receptor 2)
- KMT2C (lysine methyltransferase 2C)
- MAP4K4 (mitogen-activated protein kinase kinase kinase kinase 4)
- NFE2L2 (NFE2 like bZIP transcription factor 2)
- PGR (progesterone receptor)
- TUBB1 (tubulin beta 1 class VI)
